# ATP-dependent diacylglycerol kinase activity

Organism: Mus musculus
Source: Gene Ontology annotations
Aspect: molecular function
Evidence codes: EXP inferred from experiment; IBA biological aspect of ancestor; IDA direct assay; IEA electronic annotation; IMP mutant phenotype; ISO sequence orthology; ISS sequence or structural similarity

Catalysis of the reaction: a 1,2-diacyl-sn-glycerol + ATP = a 1,2-diacyl-sn-glycero-3-phosphate + ADP + H+.

Genes annotated directly (11):
- Agk (acylglycerol kinase): enables, IDA PMID:15252046; IDA PMID:18004883; IEA; IBA; 1 more
- Dgkk (diacylglycerol kinase kappa): enables, IEA; IBA; ISO
- Dgkh (diacylglycerol kinase, eta): enables, IDA PMID:27643686; IEA; ISO; IBA
- Dgkg (diacylglycerol kinase, gamma): enables, IMP PMID:32033984; IEA; IBA; ISO
- Dgkz (diacylglycerol kinase zeta): enables, IMP PMID:12883552; IEA; IBA; ISO
- Dgki (diacylglycerol kinase, iota): enables, IDA PMID:15894621; IEA; ISS; IBA; 1 more
- Dgkb (diacylglycerol kinase, beta): enables, IDA PMID:12832407; EXP PMID:20657643; IEA; IBA; 1 more
- Dgka (diacylglycerol kinase, alpha): enables, IDA PMID:12832407; IEA; ISS; IBA; 1 more
- Dgkd (diacylglycerol kinase, delta): enables, IMP PMID:17021016; IEA; ISO; ISS; 1 more
- Dgkq (diacylglycerol kinase, theta): enables, EXP PMID:26748701; IEA; ISS; IBA; 1 more
- Dgke (diacylglycerol kinase, epsilon): enables, EXP PMID:11287665; IEA; ISS; IBA; 1 more

Identifier: GO:0004143
Synonyms: diacylglycerol kinase activity (ATP)
Parent terms: is a lipid kinase activity; is a phosphotransferase activity, alcohol group as acceptor
